fatty-acyl-CoA biosynthetic process
Dictyostelium discoideum, Gene Ontology annotations

The chemical reactions and pathways resulting in the formation of a fatty-acyl-CoA, any derivative of coenzyme A in which the sulfhydryl group is in thiolester linkage with a fatty-acyl group.

Identifier: GO:0046949
Synonyms: fatty acyl CoA biosynthetic process; fatty-acyl-CoA anabolism; fatty-acyl-CoA biosynthesis; fatty-acyl-CoA formation; fatty-acyl-CoA synthesis
Parent terms: is a fatty-acyl-CoA metabolic process; is a acyl-CoA biosynthetic process; is a fatty acid derivative biosynthetic process
Aspect: biological process
Evidence codes: IBA biological aspect of ancestor

Genes annotated directly (1):
- gcdh (glutaryl-CoA dehydrogenase): involved in, IBA
